Disease: hyperlipoproteinemia type III
Species: Homo sapiens
Database: Alliance of Genome Resources disease annotations
Description: A familial hyperlipidemia that has material basis in by homozygous, compound heterozygous, or heterozygous mutation in the APOE gene on chromosome 19q13.
Identifier: DOID:3145
Synonyms: apolipoprotein E, deficiency or defect of; carbohydrate induced hyperlipemia; Dysbetalipoproteinemia; DYSBETALIPOPROTEINEMIA DUE TO DEFECT IN APOLIPOPROTEIN E-d; Familial Dysbetalipoproteinemia; familial hypercholesterolaemia with hyperlipaemia
Parent terms: is a Apolipoprotein E, Deficiency or Defect of; is a Hyperlipoproteinemias
Evidence codes: IAGP association of genotype and phenotype

Associated genes (2):
- APOE (apolipoprotein E): implicated, IAGP PMID:7175379; IAGP PMID:199847; IAGP
- APOC3 (apolipoprotein C3): implicated, IAGP PMID:2879788
